Organism: Rattus norvegicus
Source: Alliance of Genome Resources disease annotations
Evidence codes: IAGP association of genotype and phenotype; IEA electronic annotation; IEP expression pattern; IMP mutant phenotype

Associated genes (45):
- Atf2 (activating transcription factor 2): implicated via orthology, IEA based on Atf2 (Mmu)
- Bax (BCL2 associated X, apoptosis regulator): marker via orthology, IEA based on BAX (Hsa)
- Bax-ps2 (BCL2-associated X protein, pseudogene 2): marker via orthology, IEA based on BAX (Hsa)
- Bcl2 (BCL2, apoptosis regulator): marker via orthology, IEA based on BCL2 (Hsa)
- Bmpr1b (bone morphogenetic protein receptor type 1B): implicated via orthology, IEA based on BMPR1B (Hsa)
- Cbfb (core-binding factor subunit beta): implicated via orthology, IEA based on CBFB (Hsa)
- Ccn2 (cellular communication network factor 2): implicated via orthology, IEA based on ccn2a (Dre)
- Chst11 (carbohydrate sulfotransferase 11): implicated via orthology, IEA based on CHST11 (Hsa)
- Chst3 (carbohydrate sulfotransferase 3): implicated via orthology, IEA based on CHST3 (Hsa)
- Col10a1 (collagen type X alpha 1 chain): implicated via orthology, IEA based on COL10A1 (Hsa)
- Col11a2 (collagen type XI alpha 2 chain): implicated via orthology, IEA based on COL11A2 (Hsa)
- Col2a1 (collagen type II alpha 1 chain): implicated via orthology, IEA based on COL2A1 (Hsa)
- Col9a1 (collagen type IX alpha 1 chain): implicated via orthology, IEA based on COL9A1 (Hsa)
- Col9a2 (collagen type IX alpha 2 chain): implicated via orthology, IEA based on COL9A2 (Hsa)
- Col9a3 (collagen type IX alpha 3 chain): implicated via orthology, IEA based on COL9A3 (Hsa)
- Comp (cartilage oligomeric matrix protein): implicated via orthology, IEA based on COMP (Hsa)
- Cyp26b1 (cytochrome P450, family 26, subfamily b, polypeptide 1): implicated via orthology, IEA based on cyp26b1 (Dre)
- Dym (dymeclin): implicated via orthology, IEA based on DYM (Hsa)
- Extl3 (exostosin-like glycosyltransferase 3): implicated via orthology, IEA based on EXTL3 (Hsa)
- Fas (Fas cell surface death receptor): marker via orthology, IEA based on FAS (Hsa)
- Flna (filamin A): implicated via orthology, IEA based on FLNA (Hsa)
- Flnb (filamin B): implicated via orthology, IEA based on FLNB (Hsa)
- Golgb1 (golgin B1): implicated, IAGP PMID:21851869
- Hspg2 (heparan sulfate proteoglycan 2): implicated via orthology, IEA based on HSPG2 (Hsa)
- Inppl1 (inositol polyphosphate phosphatase-like 1): implicated via orthology, IEA based on INPPL1 (Hsa)
- Kif7 (kinesin family member 7): implicated via orthology, IEA based on KIF7 (Hsa)
- Lifr (LIF receptor subunit alpha): implicated via orthology, IEA based on LIFR (Hsa)
- Magmas-ps1 (mitochondria-associated protein involved in granulocyte-macrophage colony-stimulating factor signal transduction, pseudogene 1): implicated via orthology, IEA based on PAM16 (Sce)
- Matn3 (matrilin 3): implicated via orthology, IEA based on MATN3 (Hsa)
- Mmp13 (matrix metallopeptidase 13): implicated via orthology, IEA based on MMP13 (Hsa)
- Mmp9 (matrix metallopeptidase 9): implicated via orthology, IEA based on MMP9 (Hsa)
- Nkx3-2 (NK3 homeobox 2): implicated via orthology, IEA based on NKX3-2 (Hsa)
- Nppc (natriuretic peptide C): implicated via orthology, IEA based on Nppc (Mmu)
- Pam16 (presequence translocase associated motor 16): implicated via orthology, IEA based on PAM16 (Sce)
- Pth1r (parathyroid hormone 1 receptor): implicated via orthology, IEA based on PTH1R (Hsa)
- Rnf146 (ring finger protein 146): implicated via orthology, IEA based on Rnf146 (Mmu)
- Ryr1 (ryanodine receptor 1): marker, IEP PMID:32619649
- Shox1 (SHOX homeobox 1): implicated via orthology, IEA based on SHOX (Hsa)
- Slc10a7 (solute carrier family 10, member 7): implicated via orthology, IEA based on RCH1 (Sce)
- Slc26a2 (solute carrier family 26 member 2): implicated via orthology, IEA based on SLC26A2 (Hsa)
- Tapt1 (transmembrane anterior posterior transformation 1): implicated via orthology, IEA based on TAPT1 (Hsa)
- Tgfb1 (transforming growth factor, beta 1): implicated via orthology, IEA based on TGFB1 (Hsa)
- Tgfb2 (transforming growth factor, beta 2): marker, IEP PMID:17366323
- Tgfbr1 (transforming growth factor, beta receptor 1): implicated, IMP PMID:17366323
- Trps1 (transcriptional repressor GATA binding 1): implicated via orthology, IEA based on TRPS1 (Hsa)

Further genes annotated to more specific terms (213):
Evc2, LOC120101775, Exoc6b, Ccn6, Gnpat, Pthlh, Cfap410, Cebpb, Pisd, Kdelr2, Nmnat1, Rpl13, Tonsl, Smarcad1, Ctsk, Ext1, Map3k7, 4933427D14Rikl, Sfrp4, Lmbr1, Ihh, Ddrgk1, Kcnj8, Ift172, Plcb3,
Alpp, Rpl3, Sparc, Adamtsl2, Slc13a1, Ppib, Rab3c, Hhat, Shox2, Msmo1, Ebp, Tfrc, Igf1, Sox9, Far1, Rpl10, Gna13, Fn1, Tent5a, Mymk, Ift81, Mims1, Ext2, Gna11, Serpinh1,
Spred2, Rmp64, P3h1, Gna12, Mbtps1, Acan, Gpx4, Trpv4, Wdr19, Fbn1, Papss2, Aff3, Evc, Gdf5, P4hb, Prkg2, Dynlt2b, Rab10, Pde4d, B3gat3, Lrp5, Mymx, Tgds, Gnaq, Gnai2,
Wnt1, B3galt6, Pes1, Sik3, Rab12, Sox11, Nans, Cep120, Acvr2a, Sp7, Rab33b, Efl1, Gnaz, Sec24d, Gnat2, Mir140, Sh3bp2, Eri1, Cog4, Dync2h1, Ufsp2, Slc35b2, Bgn, Mitf, Fzd2,
Gpc6, Cdkn1c, Sbds, Alpi, Phldb1, Rab3d, Mesd, Col11a1, Tbce, Pex7, Slc39a13, Suco, Ift43, Tbxas1, Lonp1, Ift80, Rab3b, Dynlt2b-ps1, LOC100361259, Runx2, Mtap, Creb3l1, Col1a2, Fkbp10, Gnas,
Gnai1, Mapk1, Rab3a, Gna14, Ltbp3, Pcnt, Sh3pxd2b, Eif2ak3, Pop1, Bnip1, Kiaa0586, Akp3, Ano5, Acp5, Intu, Gnat1, Nek1, Wnt7a, Ifitm5, Nsdhl, Rab13, Kif22, Srp54a, Wdr35, Smpd3,
Gnai3, Alpl, Rab8b, Tmem38b, Fam111a, Fgf4, Rpl10-ps14, Ccdc134, Hdac6, Gnal, Plod2, Cant1, Tyrobp, Lrrk1, Trappc2, Mbtps2, Serpini2, Lbr, Eif6, Fam111al1, Eif6-ps1, Extl1, Pex5, Trip11, Fgfr3,
Sgms2, Dync2li1, Hapln1, Slc35d1, Fig4, Fgfr1, Gnao1, Prkar1a, Smad4, Gna15, Col1a1, Dync2i1, Igfbp3, Pcyt1a, Dync2i2, Gata3, Xylt1, Npr2, Ift140, Agps, Serpinf1, Arsl, Bpnt2, Gnat3, Ddr2,
Crtap, Ptpn11, Rbm10, Bmp1, Msx2, Rab8a, Ttc21b, Trappc2b, Donson, Ift52, Rpl10l, Abcc9, Smarcal1

Disease: osteochondrodysplasia
A bone development disease that results in defective development of cartilage or bone.
Identifier: DOID:2256
Synonyms: cartilage development disorder; chondrodystrophic myotonia; chondrodystrophy; congenital anomaly of cartilage; late onset spondyloepiphyseal dysplasia; late spondyloepiphyseal dysplasia
Parent terms: is a bone development disease; is a cartilage disease
Child terms with annotated genes: campomelic dysplasia (1); asphyxiating thoracic dystrophy (22); acheiropody (1); acrocapitofemoral dysplasia (1); atelosteogenesis (2); Boomerang dysplasia (1); brachyolmia (2); schneckenbecken dysplasia (1); IMAGe syndrome (1); omodysplasia (2); hypoparathyroidism-retardation-dysmorphism syndrome (2); chondrodysplasia Blomstrand type (1); Desbuquois dysplasia (2); fibrochondrogenesis (2); hypertrichotic osteochondrodysplasia Cantu type (2); chondrodysplasia-pseudohermaphroditism syndrome (1); Leri-Weill dyschondrosteosis (2); Miura type epiphyseal chondrodysplasia (1); hypomyelinating leukodystrophy 26 (1); metaphyseal dysplasia (12); otospondylomegaepiphyseal dysplasia, autosomal recessive (1); spondyloepimetaphyseal dysplasia (37); pycnodysostosis (2); hypochondroplasia (1); achondrogenesis (3); hypochondrogenesis (1); Kniest dysplasia (1); pseudoachondroplasia (1); acromesomelic dysplasia (4); diaphyseal medullary stenosis with malignant fibrous histiocytoma (1); calvarial doughnut lesions with bone fragility (1); Ehlers-Danlos syndrome spondylodysplastic type 3 (1); microcephaly, short stature, and limb abnormalities (1); microcephaly-micromelia syndrome (1); progressive pseudorheumatoid arthropathy of childhood (1); Schwartz-Jampel syndrome 1 (1); Silverman-Handmaker type dyssegmental dysplasia (1); Wolcott-Rallison syndrome (1); acromicric dysplasia (3); CODAS syndrome (1); Beukes hip dysplasia (1); Marshall syndrome (1); metaphyseal dysplasia-maxillary hypoplasia-brachydactyly syndrome (1); osteoglophonic dysplasia (1); parastremmatic dwarfism (1); Greenberg dysplasia (1); Saul-Wilson syndrome (1); Eiken syndrome (1); otopalatodigital syndrome spectrum disorder (3); terminal osseous dysplasia (1); Schinzel type phocomelia (1); spondyloperipheral dysplasia (1); chondrodysplasia with joint dislocations gPAPP type (1); Ghosal hematodiaphyseal syndrome (1); spondyloepiphyseal dysplasia (14); spondylometaphyseal dysplasia (11); osteogenesis imperfecta (29); Ellis-Van Creveld syndrome (4); multiple epiphyseal dysplasia (8); thanatophoric dysplasia (3)
